side of membrane
Macaca mulatta, Gene Ontology annotations

A cellular component consisting of one leaflet of a membrane bilayer and any protein embedded or anchored in it or attached to its surface.

Identifier: GO:0098552
Parent terms: is a cellular anatomical structure; part of membrane
Child terms with annotated genes: external side of plasma membrane (318); cytoplasmic side of membrane (195); lumenal side of membrane (38)
Aspect: cellular component
Further genes annotated only to more specific terms: 530
Evidence codes: IEA electronic annotation

Genes annotated directly (1):
- PTPRC (protein tyrosine phosphatase receptor type C): located in, IEA
